developmental delay and seizures with or without movement abnormalities
Drosophila melanogaster, Alliance of Genome Resources disease annotations

A syndromic intellectual disability characterized by global developmental delay, variable intellectual disability, and early-onset seizures with a myoclonic component that has material basis in heterozygous mutation in the DHDDS gene on chromosome 1p36.

Identifier: DOID:0080473
Synonyms: DEDSM
Parent terms: is a autosomal dominant disease; is a syndromic intellectual disability; is a epilepsy
Evidence codes: IEA electronic annotation

Associated genes (1):
- Dhdds (Dehydrodolichyl diphosphate synthase subunit): implicated via orthology, IEA based on DHDDS (Hsa)
